Familial Natural Short Sleep 3
Rattus norvegicus, Rat Genome Database disease ontology annotations

An autosomal dominant condition characterized by a lifelong tendency to sleep only 4 to 6 hours per night while still feeling well rested and without impaired cognitive function. Caused by heterozygous mutation in the NPSR1 gene on chromosome 7p14.

Identifier: DOID:9009388
Synonyms: FNSS3
Parent terms: is a Short Sleep
Evidence codes: ISO sequence orthology

Genes annotated directly (1):
- Npsr1 (neuropeptide S receptor 1): ISO from OMIM
